peptide hormone binding
Homo sapiens, Harmonizome dataset GO Molecular Function Annotations 2015

Interacting selectively and non-covalently with any peptide with hormonal activity in animals. (Gene Ontology, GO_0017046)

Link: http://amigo.geneontology.org/amigo/term/GO:0017046
Set type: molecular function

Genes (35):
- ACE2 (angiotensin converting enzyme 2)
- ACVR1 (activin A receptor type 1)
- AGTR2 (angiotensin II receptor type 2)
- AVPR1A (arginine vasopressin receptor 1A)
- C2CD2L (C2CD2 like)
- CALCR (calcitonin receptor)
- CRHBP (corticotropin releasing hormone binding protein)
- CRHR1 (corticotropin releasing hormone receptor 1)
- ECE1 (endothelin converting enzyme 1)
- EDNRB (endothelin receptor type B)
- GALR1 (galanin receptor 1)
- GALR2 (galanin receptor 2)
- GALR3 (galanin receptor 3)
- GCGR (glucagon receptor)
- GHR (growth hormone receptor)
- GHRHR (growth hormone releasing hormone receptor)
- GHSR (growth hormone secretagogue receptor)
- GIPR (gastric inhibitory polypeptide receptor)
- HCRTR1 (hypocretin receptor 1)
- HCRTR2 (hypocretin receptor 2)
- IDE (insulin degrading enzyme)
- IGF1R (insulin like growth factor 1 receptor)
- INHBA (inhibin subunit beta A)
- INSR (insulin receptor)
- MAS1 (MAS1 proto-oncogene, G protein-coupled receptor)
- MC3R (melanocortin 3 receptor)
- MC4R (melanocortin 4 receptor)
- NPR1 (natriuretic peptide receptor 1)
- NPR2 (natriuretic peptide receptor 2)
- NPR3 (natriuretic peptide receptor 3)
- OXTR (oxytocin receptor)
- PIK3R1 (phosphoinositide-3-kinase regulatory subunit 1)
- PRLR (prolactin receptor)
- PTH1R (parathyroid hormone 1 receptor)
- RXFP2 (relaxin family peptide receptor 2)
